# oleic acid binding

Organism: Rattus norvegicus
Source: Gene Ontology annotations
Aspect: molecular function
Evidence codes: IDA direct assay; IEA electronic annotation; IPI physical interaction; ISO sequence orthology

Binding to oleic acid, the 18-carbon monounsaturated fatty acid (9Z)-octadec-9-enoic acid.

Genes annotated directly (6):
- Cd36 (CD36 molecule): enables, IDA PMID:8320718
- Cd36l1 (CD36 molecule like 1): enables, IDA PMID:8320718
- Fabp1 (fatty acid binding protein 1): enables, IPI with oleic acid PMID:1939124
- Fabp3 (fatty acid binding protein 3): enables, IEA; ISO
- LOC134486712 (platelet glycoprotein 4-like): enables, IDA PMID:8320718
- Scp2 (sterol carrier protein 2): enables, ISO

Identifier: GO:0070538
Parent terms: is a long-chain fatty acid binding
